# Lipid transport

Organism: Homo sapiens
Source: Human Protein Atlas

Genes (172):
ABCA12, ABCA3, ABCA5, ABCA7, ABCA8, ABCB1, ABCB11, ABCB4, ABCC1, ABCC10, ABCC11, ABCC2, ABCC3, ABCC4, ABCG1, ABCG2, ABCG4, ABCG5, ABCG8, ANO3, ANO4, ANO6, ANO7, ANO9, APOA1,
APOA2, APOA4, APOA5, APOB, APOBR, APOC1, APOC2, APOC3, APOC4, APOE, APOF, APOL1, APOL2, APOL3, APOL4, APOL5, APOL6, APOM, APOO, ARV1, ATG2A, ATG2B, ATG9A, ATG9B, ATP10A,
ATP10B, ATP10D, ATP11A, ATP11B, ATP11C, ATP8A1, ATP8A2, ATP8B1, ATP8B2, ATP8B3, ATP8B4, ATP9A, ATP9B, C2CD2L, CD36, CDC50A, CDC50B, CERT1, CETP, CIDEC, CLPTM1L, CPTP, ESYT1, ESYT2, ESYT3,
FABP5, FABP6, GLTP, GOT2, GRAMD1A, GRAMD1B, GRAMD1C, GULP1, HDLBP, LBP, LDLR, LPA, MFSD2A, MFSD2B, MTTP, NAXE, NPC1, NPC2, OSBP, OSBP2, OSBPL10, OSBPL11, OSBPL1A, OSBPL2, OSBPL3,
OSBPL5, OSBPL6, OSBPL7, OSBPL8, OSBPL9, PCTP, PDZD8, PITPNA, PITPNB, PITPNC1, PLEKHA8, PLSCR1, PLSCR3, PLTP, PRELID1, PRELID3A, RELCH, SCP2, SERPINA5, SIGMAR1, SLC10A1, SLC10A2, SLC10A6, SLC13A3, SLC22A24,
SLC22A8, SLC22A9, SLC25A10, SLC25A11, SLC25A20, SLC25A21, SLC27A1, SLC27A2, SLC27A3, SLC27A4, SLC27A5, SLC27A6, SLC43A3, SLC51A, SLC51B, SLCO1A2, SLCO1B1, SLCO1B3, SLCO1C1, SLCO2A1, SPART, SPNS1, SPNS2, SPNS3, STAR,
STARD10, STARD3, STARD4, STARD5, STARD6, STOML1, TEX2, TIPE3, TMEM41B, TRIAP1, TSPO, VDAC1, VDAC2, VLDLR, VMP1, VPS13A, VPS13B, VPS13C, VPS13D, VPS51, YJEFN3, ZDHHC5
